Gene set: SET
Organism: Homo sapiens
Source: Enrichr library Pfam InterPro Domains
Set type: genes whose proteins contain a domain or belong to a family
Resource: ftp://ftp.ebi.ac.uk/pub/databases/interpro/

Genes (35):
- ASH1L (ASH1 like histone lysine methyltransferase)
- EHMT1 (euchromatic histone lysine methyltransferase 1)
- EHMT2 (euchromatic histone lysine methyltransferase 2)
- EZH1 (enhancer of zeste 1 polycomb repressive complex 2 subunit)
- IPR001214
- KMT2A (lysine methyltransferase 2A)
- KMT2C (lysine methyltransferase 2C)
- KMT2D (lysine methyltransferase 2D)
- KMT2E (lysine methyltransferase 2E (inactive))
- KMT5A (lysine methyltransferase 5A)
- KMT5B (lysine methyltransferase 5B)
- KMT5C (lysine methyltransferase 5C)
- MLL4
- NSD1 (nuclear receptor binding SET domain protein 1)
- NSD2 (nuclear receptor binding SET domain protein 2)
- NSD3 (nuclear receptor binding SET domain protein 3)
- PRDM1 (PR/SET domain 1)
- PRDM2 (PR/SET domain 2)
- PRDM5 (PR/SET domain 5)
- SETD1A (SET domain containing 1A, histone lysine methyltransferase)
- SETD2 (SET domain containing 2, histone lysine methyltransferase)
- SETD3 (SET domain containing 3, actin N3(tau)-histidine methyltransferase)
- SETD4 (SET domain containing 4)
- SETD5 (SET domain containing 5)
- SETD6 (SET domain containing 6, protein lysine methyltransferase)
- SETD7 (SET domain containing 7, histone lysine methyltransferase)
- SETDB1 (SET domain bifurcated histone lysine methyltransferase 1)
- SETDB2 (SET domain bifurcated histone lysine methyltransferase 2)
- SETMAR (SET and mariner transposase domain methyltransferase)
- SMYD1 (SET and MYND domain containing 1)
- SMYD3 (SET and MYND domain containing 3)
- SMYD4 (SET and MYND domain containing 4)
- SMYD5 (SMYD family member 5)
- SUV39H1 (SUV39H1 histone lysine methyltransferase)
- SUV39H2 (SUV39H2 histone lysine methyltransferase)
